decreased protein localization to nucleus during cellular response to salt stress
Schizosaccharomyces pombe, PomBase single-locus phenotype annotations

A cell phenotype observed in the vegetative growth phase of the life cycle in which the localization of a protein to the nucleus is decreased during a cellular response to salt stress.

Identifier: FYPO:0004055
Synonyms: decreased protein localisation to nucleus during cellular response to salt stress; decreased protein localization to nucleus during cellular response to salt stress during vegetative growth; decreased protein localization to nucleus during salt stress; reduced protein localization to nucleus during cellular response to salt stress
Parent terms: is a abnormal protein localization to nucleus during vegetative growth; is a decreased protein localization to nucleus

Genes whose perturbation gives this phenotype (2):
- sin1 (MAP kinase-interacting protein Sin1): sin1delta (deletion, cell growth assay) PMID:10428959
- pcr1 (DNA-binding transcription factor Pcr1): pcr1delta (deletion, microscopy) PMID:9585506
